Set: NCI-H2452
Species: Homo sapiens
Database: Harmonizome dataset COSMIC Cell Line Gene Mutation Profiles
Description: disease: mesothelioma (Cell Line Ontology, CLO_0008077)
Set type: cell line
Association: gene-cell line associations by mutation of gene in cell line
Measurement: gene mutation by data aggregation

Genes (214):
LIG4 CNTNAP4 TIAM1 CEP76 SSR2 RNF38 ABCB8 ACAP1 ABCC1 MGAT4A ANKS1B FOXRED2 CNN2 TUT4 BCAS1 PCDHGA7 MPL SEL1L2 CYLC2 ASAP3 TAS2R4 SNRPA FMN2 P2RY11 MUC12
ICAM1 KIF20B RGS4 CRIPAK PLEC QPCT RNPS1 ABCA1 ZFP57 KCNQ4 HRCT1 ESPL1 USP48 DNAH11 GNB3 RBMY1J MCMBP MAPKAP1 HSP90AA1 LIPJ ADH7 ADAMTSL2 CAMK1G CSMD2 ZNF358
ADGRV1 CEL CYTH4 TM6SF2 FLNA PKD1L1 KEL SET CAPNS1 SYBU FADD KLHL38 SLC9A4 TMEM181 MUC16 SHPK AVIL CYP2C8 GPC5 OPN5 ZMYM2 TRAF2 DOCK6 LGSN KATNIP
SEC24B ATP5F1C SLC36A2 INO80 CHIA TTC38 SGPP2 POLR3B POT1 KRT32 TRMT2A CILP ACTA2 NBPF12 FGD2 ALDH1A2 TYK2 B4GALT6 CACNB3 NUAK1 POLG2 MYBPC3 FAM120C GSTM5 B3GLCT
IFT140 ESYT2 PPM1F EPB41L4A TNNI3K NARS1 MUC4 CSMD1 RHO ZNF792 SLC36A3 SMPDL3A KTN1-AS1 PPRC1 KRT76 ACE C4B ANKFY1 SLC17A4 IGSF3 GNPAT PRDX6 PADI2 AKNA TECTA
SLF1 RPS12 C8A AHNAK2 NRIP1 F13A1 FAM86C1P C4A NLGN4Y C1QTNF4 SLC35B1 CER1 MYO18B SLC25A33 ROBO4 SORCS3 EPX PKN1 SEC16A ENO2 NLRP2 KRTAP21-1 MYO9B OR4K13 PHYKPL
PLEKHH2 EXOC6 PCDHGA6 ZNF791 CDHR1 DHX38 PDE5A PHF20L1 H3C3 CDC42BPA TRIP4 AP5Z1 MATN2 ADRA2B KIR3DL3 ARHGAP22 ZNF605 PRIM2 NCOA3 MPP7 WASH3P CLSTN2 EPM2A SHLD2P1 MAG
SURF4 ZMAT3 USP54 SSC5D RPL4 AARS2 MYOM3 SLC4A4 ACKR5 CLCN7 FILIP1 TREM1 BAP1 BTBD1 GOLGA6B TG SLC1A4 ADAMTSL1 NDUFB6 SHF MYO1B PIGQ KLHL20 UTRN RC3H2
HARS2 TYW1 TTN VEGFA ARHGAP11A CHRD HIP1R PPAN-P2RY11 C6 PAFAH2 PXDN SIK1 IREB2 FNDC1
